Organism: Mus musculus (genes given as human orthologs)
Source: Harmonizome dataset ChEA Transcription Factor Binding Site Profiles
Set type: transcription factor binding site profile
Association: gene-transcription factor binding site profile associations from low-throughput or high-throughput transcription factor functional studies
Measurement: association by data aggregation

Genes (187):
ADORA2B ADAMTS2 SLC4A4 SDHD CACNA1G PPARD BBS9 CHAC1 OSGIN1 UPK1B SH3BP5 UEVLD CDC42EP3 TMPRSS13 RTN1 MORN4 DBI SDCBP2 ANXA6 HSDL2 PDGFRA CYP2B6 TRIP13 EPB41L3 BDKRB2
CGREF1 DIRAS2 MFGE8 CRABP1 THEM5 THBS2 FOXN1 PRICKLE1 DDIT3 ERCC2 TRIB3 TMEM125 ADGRE5 PRAG1 CEACAM1 NT5C3A SLC43A2 TGFBI NGF CES5A HEBP1 THY1 PENK ALOXE3 CSRP2
ATAD2 LRRC17 GPR153 HMGCS2 LOC646862 ITPKB RSAD1 CLIP3 MTUS1 HSD17B7 DHDH IL24 HYAL3 CCND1 ELOVL6 GGCT PLA2G4A SYNGR1 WIPI1 LSP1 PLAGL1 FHL1 LANCL1 LRRC15 MFAP2
PRMT2IP PCOLCE OLFML3 PHGDH CYSRT1 TINAGL1 SNAI3 COL6A2 TNFRSF18 BRIP1 PHLDA2 ADM2 ZFP30 CBS TRAPPC2L DNA2 RGS17 MASP1 PLOD1 MYORG POSTN MCAM PLIN2 NRP1 FST
HTATIP2 OXCT1 ACSBG1 IRF3 ARSK KIT LIN28B ETFB SMOX AGRN FOS ZNF296 BMAL2 POLD1 NAV1 HADHA PCK2 DNASE1L2 ADH7 FLVCR2 RIPOR2 MAB21L4 UNC5B KRTDAP ABHD6
QPCT NPPB HTR2A FAT4 SLC28A3 HADHB MSMO1 GRB10 ITPR1 ADGRA2 KCNK1 ZNF569 DEPDC7 ALDH9A1 SLC26A9 ITGA11 PMP22 TFCP2L1 MEIS3 DPY19L3 HYCC1 HERPUD1 GPR50 FAM20A ARHGEF16
MMP23B MYL7 SVEP1 PTPRU YOD1 CDC23 KIF21B LAX1 PRKCA ABHD1 ABHD14A E2F8 POLA1 ARHGDIB POP1 TEAD2 AEBP1 TLN2 VSNL1 CRIP2 ICAM1 TSEN2 SLC45A3 FADS2 SHROOM3
MSLNL FBLN5 ABHD14B SLC29A1 NPNT PLTP COL1A1 LYZ SLC2A9 TULP3 CARS1 ATP2B4

Gene set: PPARD-23176727-KERATINOCYTES-MOUSE
Study: PMID:23176727
